# somatic cell

Organism: Homo sapiens
Source: Harmonizome dataset TISSUES Text-mining Tissue Protein Expression Evidence Scores
Set type: tissue
Association: protein-tissue associations from automated text-mining of biomedical literature
Measurement: association by text-mining

One of the cells of the body that compose the tissues, organs, and parts of that individual other than the germ cells. (BRENDA Tissue and Enzyme Source Ontology, BTO_0001268)

Genes (1320):
KLF4, NANOG, SOX2, POU5F1, PTER, TERT, POU5F1B, HPRT1, APRT, PIWIL1, DNMT1, SRY, H3-3B, H3-3A, PGK1, H3-7, TP53, DNMT3B, CSN1S1, GDF9, HRAS, DNMT3A, APPL1, PGM1, SNRPN,
LTF, IGF2, DDX4, MPI, NANOS3, FOXL2, CDK1, LDHA, AK1, CTCF, BMP15, OR6C2, GATA4, OR1J2, ITPA, UTF1, IGF2R, DMRT1, COIL, H4C3, H4C2, H4C1, H4C6, H4C5, H4C4,
H4C12, H4C11, H4C9, H4C8, H4C15, H4C14, H4C13, H4C16, MYT1L, GALK1, FUT4, AMH, SOX9, DAZL, NPM2, LDHB, CRYBA1, PEG3, ZNF141, SKP1, RSPO1, SLBP, RAD51, LSM14A, PGM3,
G6PD, CDKN2A, NOBOX, AURKC, ALB, H2AX, AURKB, H2AC20, H2AC18, H2AC19, APOC2, OR5AC2, FIGLA, CDK2, NUMA1, MYCL, PRM2, CSN2, ATM, RAD52, RB1, DPPA3, TET1, LMNA, MEIG1,
RMI1, CCNB1, LALBA, SH3BP1, FGF4, INS, RPS4X, ALPL, HEXB, NANOS1, CDC20, CDX2, MYC, AK2, HP, ESD, HDAC1, C1QBP, TERF1, IGLV8-61, KRTAP5-1, WEE1, ACO2, HPR, ALPG,
ALPP, CACNA2D1, PCNT, GLB1, DPPA2, XRCC6, IGLC7, ZNF41, LSM14B, HSPA4, TEX14, OR1E1, PIWIL4, DICER1, MYCLP1, ACTG1, H1-8, SYCP3, RPL5, KITLG, SULT2B1, CNDP2, ACTB, TGFB1, NR5A2,
IGF1, SMC5, ENO1, PRKDC, MNX1, STAG3, STS, BRCA1, ERMP1, NAP1L4, ZFX, FSHR, ESRRB, CSN3, GTF3C3, CYP26B1, LIG4, IDH1, NANOS2, CPEB1, B4GALT1, HMOX2, CTCFL, PEPD, ABHD14A,
FBLL1, MDH1, SMC1B, PLK1, ACP1, YBX2, HINFP, ZNF26, CCNA1, ZKSCAN7, MACROH2A1, DGAT1, NF1, PRM1, SMC2, AK3, NPM3, WRN, INHA, STRA8, RAD21, PLG, PFKL, FUCA1, GRB10,
GPI, DNMT3L, TAT, SALL4, GMNN, MSH6, PRKCG, OR6C3, RAD50, BMP4, UBTF, FSHB, ZP3, YARS1, CNTLN, MDH2, ADK, BLM, GH1, ARSA, NPAT, CDH1, SMC3, BAX, ZGLP1,
ZC3H13, HLA-A, PDE3A, B4GALT3, WDR20, PNP, B4GALT2, CENPE, HASPIN, ACP2, CD99, POU3F2, PHLDA2, TDRD7, LDLR, PDGFB, PPP1R11, ZNF639, ATP1A2, SMARCA4, ZNF33A, FANCM, ASCL2, THY1, HBB,
C8G, HDAC9, EIF4E1B, ZP1, ZP4, RPL7A, MYOD1, LMNB1, KRAS, GALT, XRCC5, DIO3, TBC1D25, XRCC3, TBPL2, BFSP1, JARID2, NR6A1, CTNNA2, BCR, HSD3B1, TEP1, CHEK1, KIF11, IRX6,
MRE11, PKM, SLC25A31, HDAC2, MEF2C, FGF9, DLK1, ERCC4, PDHA1, ARSB, AR, EHMT2, SETDB1, ETS1, NRAS, LMNB2, H1-0, SRSF2, XRCC2, TK1, H1-10, H1-1, SOX17, TNNC2, MMUT,
CDKN1C, PAPOLA, ZXDA, ZXDB, MMAA, DPPA5, F9, GFRA1, ART1, FN1, ADA, C2CD4D, PRDM14, MDC1, H1-6, CYP17A1, LYZ, PGM2, DCTN1, ARID3A, LHX9, NR0B1, TOPBP1, ELOA2, SLX9,
PGS1, LRRC34, ZFP3, RACGAP1, GNAI2, PRKAB2, ESR1, SPDL1, RANBP1, E2F6, SLC25A6, SCHIP1, VIM, SPZ1, KLF5, MNAT1, ZNF296, GNG5, AURKA, DDX19B, TPI1, IFNG, DDX6, PGD, RRP12,
AGO2, FANCE, ECEL1, MED22, IRX3, TF, A2M, GJA1, KDM2B, FRY, INPP5B, RBMXL2, FGF19, KDM1A, GAPDH, FANCD2, CDT1, ATRX, RAD51C, THRA, CDK4, DPEP2, GATA6, IDH2, CXCR1,
BLTP1, CRYBA4, MEN1, MSL3, U2AF1L4, MECP2, STAT3, WDR5, CBX5, TAF15, TET2, INHBA, AKAP8, CCSER1, MLH1, STRIP2, TESK1, OXCT2, NASP, RPS9, ZNF169, CLU, FZR1, ASNS, MTF2,
ALG11, CD3D, BLVRA, FAH, CDC14A, CDC6, PCNA, CFTR, RAD9A, ZCCHC7, NOL12, DYNLT2, NDUFS5, FBXO5, CDC25A, CRIPTO, LHCGR, CCIN, IGHG4, SYCP1, HK1, RARG, DNAH8, MNS1, DHH,
COL1A2, SNURF, HEXA, DLGAP5, EIF4E, NES, BRCA2, PIWIL2, DDX24, ACR, CDK7, PHKA1, GNAI1, LSG1, IL2, DNTT, ERCC1, KDM1B, B2M, ORC4, HMBS, PCSK4, TUBBP1, MAGEB16, RRM2,
HRC, SRC, FGF2, RPS14, HSPA2, HLA-B, GUSB, NPM1, GNAI3, CDK16, WHAMM, TOP1, BMPR1B, DROSHA, CHAF1B, GSTM5, MSH2, NOTCH1, CRYGA, EIPR1, BUD13, XRCC4, ZHX2, FST, TNP2,
IQCH, TNF, ASF1A, SOX1, IFNB1, ETF1, ELOA3P, CCDC83, ZNF25, HAGH, EIF1AX, POU2F1, PIGA, ZFPM2, PGK2, CDC25B, WEE2, SPO11, NR5A1, HBG2, ASCL1, CAT, IFI30, IDS, ATP1B2,
FURIN, SMARCA5, ACO1, AFP, UBE2B, TSC2, CD34, L1TD1, LDHC, CDKN1A, TCF4, DAZ1, RBP1, SNRNP200, BACE1, CBX1, PRKN, ESR2, MPP7, PIGK, ATP1A3, FANCA, FES, THOC7, RET,
PRPF39, RIOK2, MACROH2A2, GPR3, BUB1B, NAGA, TONSL, H2AZ2, RANGAP1, HUS1B, PAPSS1, DAZ2, H3C13, H3C14, H3C15, ZNF264, CD59, ZNF22, KDM6B, CYP51A1, TSPAN32, YBX1, GHR, HAT1, ACTL7B,
XPO1, CFAP91, HLA-DMB, ARID3B, CTRB1, RAB3GAP2, EOMES, WARS1, BMP6, ZAR1, SMC6, COASY, GNB2, SUMF2, DLAT, RNF17, MBD3, HLA-DPB2, FEN1, NUCLEOLIN, OTC, PKD1, TRIM28, LPO, TIGD1,
ROS1, RAD54L, HSP90AA1, PDHA2, CD4, H1-4, GLS, PFKM, F13A1, JUN, CYP2A13, TRIM69, CDC26, TAF5L, TUT7, RBM28, IKBKG, GPER1, PGP, KCNQ1, GPD2, PRPS1L1, PEG10, GNAS, DRD5,
DCTN4, CDKN1B, MEP1B, GLS2, CYP19A1, COPE, IGFL1, TRGC2, CEP63, PSMD8, TSSC4, PRKACG, U2AF1, ERCC2, MMADHC, MYL1, UXT, TINF2, AKT1, RAD54B, CASP3, EIF1AY, KNL1, COG1, ASS1,
JCHAIN, DCP1A, FMR1, GNPAT, CKAP5, PIM1, ZSCAN4, HNRNPU, INSC, GAPDHS, KCND1, REV3L, FANCC, GLO1, CHRNB1, GTF2IRD2, ZNF157, ZNF708, OGG1, MCM9, GBA1, ZFP2, PMS1, TBX5, GPX1,
CLN3, SERPINA1, KDM5C, ST14, TBPL1, HNF1A, KATNAL1, PAX6, DUSP15, SNRPE, NDN, OSBP, ZNF24, PRPS2, GPX4, MUS81, CYP2A6, INHBB, NPY4R, CEP41, DCTN3, DNALI1, ADGRA3, ACTA1, RAB29,
C4BPB, DHFR, E4F1, AMER1, CYP11B2, SPA17, GDNF, TCP10L2, KLHL7, LAMC1, HLCS, HSPA6, SHH, FOXD2, INCENP, ILF2, C8B, ZNF81, STAT2, IFNA8, TUBA1A, PRNP, DGKQ, H3-4, FOS,
BCL2L1, CDCA5, CSF1R, POLG, HSF1, MTRR, DPPA4, TAF1A, TFAM, PYGM, GSR, TOB2, LRFN2, ZBTB16, PKD1P6, FOSL2, H2AC14, H2AC7, FH, HLA-DQA1, H2AC12, PLK2, BCL6B, H2AJ, TAF1B,
FUT5, OAT, RAD9B, GABRR1, PRC1, GOT2, MARCHF11, DHDH, GGTA1P, CCNA2, FCHSD2, H2AC17, SUGCT, AREG, SPTB, FGFR2, H2AB1, H2AB2, MMP11, EZH2, DMC1, SEC62, H2AC11, CREM, TCF20,
MRS2, MYB, ZNF18, TDRD1, ZAR1L, ZBTB14, SOD2, EREG, H2AC8, H2AC4, BMPR2, MED21, BUB1, MTIF2, CDK5RAP2, RLIM, KRT18, DMD, POLB, EGFR, SMARCA2, GC, CTPS1, GJA8, AMHR2,
FGF1, SPARC, TPR, RNASEH2A, F8, IFNA1, MSH5, HBD, PLAGL1, IL1B, HMGCS1, PKLR, RMI2, NIPBL, LGALS4, VDAC2, HOXB4, LBP, EED, TCL1A, P4HB, GART, PER1, GSN, FAM13A,
GPAM, TAF1C, PGLYRP1, ATP1A4, MYH7, USP6, CTSD, CST2, FXN, ACRV1, ANKRA2, GPR61, CD55, CHD1, DGCR8, MSTN, KHSRP, ALAS1, XG, CXCL8, SULT1A4, INSL3, SMURF2, ADCY2, YES1,
H2BC21, TFPI, NGFR, GRINA, SENP6, ZNF239, ZNF233, ABO, CCND2, FLII, MYCBP, PHLDA1, IL2RG, MSH3, CPPED1, POLA1, GTF2H2, AGA, ACP3, CYP11B1, CBS, CDCA8, SUPT4H1, KDM6A, HELT,
TCP10L3, DNAH1, CCNH, ZFY, GLA, MIS12, ORC5, VDAC3, ZNF711, ALAS2, PHKA2, UBE3A, ROPN1, MED26, PRKAR2A, ACVR2B, AICDA, AMY2B, NPB, XPC, ADAR, CNOT1, PTMS, SUV39H1, ZNF80,
CENPB, NNAT, EEF1A1P6, ANXA5, GPD1, TAF8, IGKV1-17, IFNA21, PTGS2, NDUFA8, PRKACA, RAPGEF4, WT1, PABPC1, CD44, CCNB2, MOV10, LSM11, IL3RA, CDH2, GPX5, POLG2, ADCYAP1R1, RBMY1A1, RSPO4,
RAN, SPTBN1, TGFB1I1, ZNF215, HMGA2, GYG2, ANAPC16, GCNT2, RANBP2, TRIM26, LSM2, PNPLA4, CNOT3, HLA-C, CHRNG, TSPO, SPAG9, KLF2, SCAI, EVI2A, TCEAL7, ZP2, ID1, BBOX1, GUK1,
FAU, SLAIN1, CP, HBQ1, BSX, COL9A2, TTF1, DEFB103B, HNRNPA1, IRF1, B4GALT6, COL13A1, CRYBA2, CGB7, MGAT1, PHF10, AKAP4, THRB, PRMT5, CD3G, CGB5, HSP90AB1, IFNA17, ZFP36, ZNF12,
DMBX1, MRPL39, TNFAIP6, H1-3, MESP1, ARID2, LIN52, BANF1, PFKP, EWSR1, HMGCS2, HNRNPA2B1, NFRKB, PRKAA1, DAXX, KIF13A, ATP11C, TBL1X, PRKCA, H2AZ1, DNAH9, SPTA1, ST7L, RPL35, FANCB,
CST1, ERBB2, OCRL, ALDOB, HSPA1B, MAN2C1, HNRNPK, PER2, RHBDD1, FSCN1, CCND1, PRPF40B, MYH2, CRYBB3, RNASE1, TGFB2, ACVR2A, UBE2H, CDC25C, B4GALT5, RCOR2, WARS2, CGB3, NF2, CGB8,
BTC, TFRC, CSF2, HSPA1L, CD163L1, VGLL4, ME3, P3H4, LSM1, CDKN2C, PTEN, TPT1, ZFYVE1, NUP50, PCSK5, SCD, ELOC, TDRD5, APOC1, LPL, CYTH4, CRYAA, GABRR2, CDC14B, GK,
KDM5A, NR3C1, DKK1, IMPG1, NUDT21, ZNF664, SLC2A1, GANC, ARSD, TNNT3, SOX3, ACAA1, HLA-E, SAXO6, ING3, SAA1, ZNF84, SRP14, GTSF1, MYCN, NR2F2, LIG3, RSPO2, IGF1R, MFGE8,
IGFBP3, IL3, VLDLR, PSG1, GAK, LARS1, PTPN23, SURF6, GABRG1, ATP1A1, EN2, BMP1, ZNF35, ZNF16, TUBD1, SNTG2, YWHAZ, CRLS1, B4GALT4, PARP1, PGAM5, RTCB, TBP, TBX3, CD81,
XRCC1, CBARP, ETV5, TUBB2A, ASF1B, DYNC1I1, TEK, PPARGC1A, FPR1, FDX1, ZNF43, BCL2L2, ADARB2, ANOS1, PENK, ATRIP, ACTR1B, GRIK5, NME7, ARHGAP20, STAG2, KHDC3L, CACNA1E, ANAPC1, NXF1,
CRIP1, PLAT, TBL1Y, EEF1A1, METTL13, SSX3, BASP1, SKIC2, MYH6, ACADM, IFNGR1, SRSF3, TK2, SNORA29, DSC2, DSCC1, CDK2AP1, IL1A, FECH, ARSL, KCNA1, NLRP12, TOP2B, MTAP, TAS2R16,
CALM1, NFYC, HAS2, INSR, OGN, ZNF174, GCNT4, MED28, SIRT1, PPP1R12C, NOLC1, PKMYT1, APAF1, MEG3, IRAK1BP1, DMWD, SP1, RGPD3, POLR3D, DNA2, SIRT3, MET, SPPL2B, NTRK2, VAV1,
NDUFA1, UBE2A, COL10A1, SOX30, GSPT1, TCN2, CD46, FNIP1, LYST, CCN4, DBP, CD300E, STRN, HSD17B6, IL6, CELF3, CYP2B6, COPG2, COL1A1, CRYAB, EVI2B, GSTM1, CD9, IGBP1, GLRA2,
UBB, TSFM, BIRC5, HBA2, PGC, SMARCC1, SCRN1, CDC16, CKB, MARK2, TUT4, MTG1, ANAPC10, CHST12, PMCH, MAF, MAP3K11, CIITA, KLC3, NME1-NME2, MIER1, CCNT1, ZNF7, GAB3, FOXP2,
CACNG1, NSUN5, TIMP2, MX1, ZNF76, CDC37L1, LGMN, CENPS, CTC1, TMOD4, THOC5, LMX1A, IMMP2L, NGF, STAG1, TUBB, RXRB, STAR, CALM2, CALM3, IGFBP6, GSTA4, CD79A, RHO, PPP1R15B,
MORF4, TLR4, PDS5A, HLA-F, HCG4P11, PADI6, SMARCD1, MOCS1, CALCR, NEK7, ATP5F1C, GSTA2, MAFG, GSTA1, BMP2, PAGR1, POT1, ELP4, IGLV1-50, SOCS4, XPO6, ANXA1, GDF3, MKRN3, GTF2A1L,
SDHA, TGFB3, DLGAP4, PSPH, HBA1, MYF5, LSM10, PRKG2, TNNI1, ECT2, MOB4, MND1, MTOR, PPP1CA, RBSN, MARS1, MKNK1, ADRB2, KDM4D, DNAH14, DNAH12, CDIP1, GYPA, CFI, COL11A2,
NFYB, HSPA1A, SMYD2, COX6B1, TG, JMY, LIMK2, COL4A1, GP1BA, DPY30, CPSF6, VBP1, EVI5, PROM1, ESPL1, PLK4, TIMP1, GSK3A, NSD3, DSPP, ROR1, PLCB4, GRM3, CDYL, HMGB1,
ADH4, CFDP1, CR1, SP110, UPK3B, RAG2, ERCC5, TCP11, PGAM2, CHMP5, NEDD1, SNRPA1, SF3A1, TRAC, NOG, GLIS1, TGFBR2, SORD, APCS, SFMBT2
